Transcription factor: GATAD2B (GATA zinc finger domain containing 2B)
Species: Homo sapiens
Database: ChEA3 tissue library, liver
Content: genes co-expressed with the factor in samples of this tissue

Co-expressed genes (300):
POGZ RPRD2 ASH1L UBAP2L CREBBP PRRC2C SPEN NCOA6 ATXN2 INTS3 ZNF609 EP300 ARHGEF11 PIP5K1A YLPM1 PHF21A BRD4 RBM28 EP400 ATN1 SRCAP SETDB1 NUP214 KMT2A SAP130
SMG7 CHD6 SETD2 MED12 MECP2 BPTF GON4L BCL9 BAZ2A KANSL1 ANKHD1 SNX27 WNK1 CRTC2 POU2F1 OTUD7B DDX17 NIPBL ARID1A KHDC4 ANKHD1-EIF4EBP3 MARF1 KAT6B FAM193A ZNF621
UBE2Q1 BOD1L1 LHX4 TCF20 ZNF236 ETV6 NPIPB5 PPP1R12B MTR AAK1 KMT2D BCL2 SETD5 SIN3A NF1 MLLT10 ZSCAN30 ARID2 GIGYF2 RERE INTU CNTRL MED13L SRRM2 ZNF8
ERC1 NAIP RUNX1 RP11-124L9.2 PUM2 ANKRD17 TAF1 ZNF562 RP11-98J23.1 ZNF445 CYB5R5 KDM3B RABGAP1 MRTFB SP1 GOLGB1 ELK4 UBR5 NBPF19 SMARCC1 BICRAL TARBP1 TNRC6A SFT2D2 NPIPB4
BRD10 PRR12 RC3H1 PLCD4 VPS13B ZBTB37 SETD1B PDZD2 RAB11FIP1P1 SFSWAP RFX7 KMT2C R3HDM1 KAT6A PBX1 RP11-12A20.4 MIPOL1 ARID1B WDR26 RBBP6 GSE1 ZNF37A PRDM2 PRPF3 MAST4
ZNF142 MTCL2 PUM1 DMTF1 CLASP1 ZKSCAN8 PPIP5K1 DYRK1A RCOR3 RNF213 ADAR ZNF736 LATS1 POLE MDC1 HNRNPA3 SYNGAP1 PHC3 ATXN3 NSD1 NAV3 GIT2 RPAP2 MED13 MGA
ASXL2 ARHGAP32 C2CD2 NR2C2 YY1AP1 FAM228B ATP9B TSC1 RP11-153M7.3 KIAA1328 TMEM182 MDM4 NOPCHAP1 FSIP2 RP11-274B21.1 NFAT5 GXYLT1P2 TCERG1 SAMD4B ARNT NCOA3 DROSHA LUC7L3 SIPA1L3 SAFB2
CCDC88A UBN2 PRRC2B QSER1 PNISR NEDD4 DIDO1 MYH7B MEF2D IRX5 RILPL1 SZT2 FRK MTCO3P39 MADD RP11-188C12.2 FAM241A PHF20L1 GABPB2 HTR1F BCAS3 ZNF704 ETV3 ASTN2 HNRNPA1P14
TNRC6B CATSPER2 PEAK1 CRACR2A ADAMTSL3 ODF2L SYMPK ZNF680P1 CACNA1S KPNA5 TBC1D8B ZNF767P SRRM1 TMEM131 PAXIP1 RP11-347C12.1 NKTR ATRX SHPRH TAB2 CNOT3 CALN1 ANKRD36 PTX4 AHCTF1
ATP6V0CP1 HTN1 DENND4B NCOA2 ATXN7 RALGAPB SMARCA2 IFT172 KMT2E PATL1 RP11-551G24.2 PCDHA4 RNF115 MNT ZC3H4 ZFC3H1 RP11-159H10.4 ABI2 RHOT1P2 CCDC125 NPR3 POGK SUPT6H ACIN1 EMSY
NUCLEOLINP1 MBD6 TNKS AL023806.1 ZNF496 USP42 OCLM TNRC18 MTRNR2L8 C2CD5 ZNF264 ZNF37BP KDM2B HLA-DQA1 TRPS1 TFAP4 GUCY1B2 SLC13A4 LONRF2 AP000347.2 KDM2A TMEM212 KIF16B TPR HNRNPUL1
BRWD3 EHMT1 LPP FAM120A NUTM2G SPDYE16 LRCH3 KANSL3 ZC3H11A ZNF587B PRRC2A SYNJ1 STK33 RBM26 HIVEP1 AC012513.4 ZNF623 TMEM106A ZNF233 CCDC171 RBM25 ALMS1 BDP1 OTUD4 CASC3
